Organism: Candida parapsilosis CDC317
Source: Gene Ontology annotations
Aspect: molecular function
Evidence codes: IEA electronic annotation

Genes annotated directly: enables, IEA (9):
CPAR2_202220, CPAR2_400330, CPAR2_800790, MLH1, MLH3, MSH2, MSH3, MSH6, PMS1

GO term: ATP-dependent DNA damage sensor activity
A molecule that recognises toxic DNA structures, and initiates a signaling response, driven by ATP hydrolysis.
Identifier: GO:0140664
Synonyms: ATP-dependent DNA damage sensing activity
Parent terms: is a ATP-dependent activity, acting on DNA; is a DNA damage sensor activity
